# cyclin-dependent protein kinase activity

Organism: Homo sapiens
Source: Harmonizome dataset GO Molecular Function Annotations 2015
Set type: molecular function

Catalysis of the phosphorylation of an amino acid residue in a protein, usually according to the reaction: a protein + ATP = a phosphoprotein + ADP. This reaction requires the binding of a regulatory cyclin subunit and full activity requires stimulatory phosphorylation by a CDK-activating kinase (CAK). (Gene Ontology, GO_0097472)

Genes (32):
CDK15 CDKL5 CDK9 CDK5R1 CDK19 CDK7 CDK8 CILK1 CDK1 CDK4 CCND3 CDK12 CDK13 CDK11A CDKL4 CDK11B MAK CDK3 CDKL1 CDK5 CDK17 CDK20 CDK14 CDK2 CDK16
CCNK MOK CDK18 CDK6 CDK10 CDKL2 CDKL3

Link: http://amigo.geneontology.org/amigo/term/GO:0097472
